Gene list: Severe congenital neutropenia autosomal recessive 3
Species: Homo sapiens
Database: Enrichr library Rare Diseases GeneRIF Gene Lists
Set type: genes associated with a disease
Resource: https://www.ncbi.nlm.nih.gov/gene/about-generif

Genes (17):
- CEBPB (CCAAT enhancer binding protein beta)
- CSF3R (colony stimulating factor 3 receptor)
- CXCR2 (C-X-C motif chemokine receptor 2)
- ELANE (elastase, neutrophil expressed)
- G6PC3 (glucose-6-phosphatase catalytic subunit 3)
- GFI1 (growth factor independent 1 transcriptional repressor)
- GFI1B (growth factor independent 1B transcriptional repressor)
- HAX1 (HCLS1 associated protein X-1)
- HCLS1 (hematopoietic cell-specific Lyn substrate 1)
- JAGN1 (jagunal vesicle mediated transporter 1)
- LEF1 (lymphoid enhancer binding factor 1)
- RUNX1 (RUNX family transcription factor 1)
- SLPI (secretory leukocyte peptidase inhibitor)
- SRP54 (signal recognition particle 54)
- TCIRG1 (T cell immune regulator 1, ATPase H+ transporting V0 subunit a3)
- VPS13B (vacuolar protein sorting 13 homolog B)
- VPS45 (vacuolar protein sorting 45 homolog)
